# neuron projection retraction

Organism: Mus musculus
Source: Gene Ontology annotations
Aspect: biological process
Evidence codes: IDA direct assay; IGI genetic interaction; ISO sequence orthology

The organization process which results in the disassembly (either partial or complete) of constituent parts of a neuron projection. A neuron projection is a prolongation or process extending from a nerve cell, e.g. an axon or dendrite.

Genes annotated directly (5):
- Diaph2 (diaphanous related formin 2): acts upstream of or within, IGI with Diaph1 PMID:23890216
- Adcy10 (adenylate cyclase 10): involved in, ISO
- Ctnnd2 (catenin delta 2): involved in, ISO
- Diaph1 (diaphanous related formin 1): acts upstream of or within, IGI with Diaph2 PMID:23890216
- Ephb2 (Eph receptor B2): involved in, IDA PMID:11585923

Identifier: GO:0106028
Synonyms: neuron projection disassembly
Parent terms: is a neuron projection organization
